# MAP kinase tyrosine/serine/threonine phosphatase activity

Organism: Arabidopsis thaliana
Source: Gene Ontology annotations
Aspect: molecular function
Evidence codes: IBA biological aspect of ancestor; IDA direct assay; ISS sequence or structural similarity

Catalysis of the reaction: MAP kinase serine/threonine/tyrosine phosphate + H2O = MAP kinase serine/threonine/tyrosine + phosphate.

Genes annotated directly (3):
- MKP2 (MAPK phosphatase 2): enables, IBA
- DSPTP1 (dual specificity protein phosphatase 1): enables, IBA
- MKP1 (mitogen-activated protein kinase phosphatase 1): enables, IDA PMID:21790814; IBA; ISS PMID:12456655

Identifier: GO:0017017
Synonyms: dual-specificity MAP kinase phosphatase activity
Parent terms: is a protein tyrosine/serine/threonine phosphatase activity; is a MAP kinase phosphatase activity
